Disease: autosomal dominant sideroblastic anemia 4
Species: Drosophila melanogaster
Database: Alliance of Genome Resources disease annotations
Description: A sideroblastic anemia characterized by an autosomal dominant inheritance pattern.
Identifier: DOID:0060335
Synonyms: AUTOSOMAL DOMINANT SIDEROBLASTIC ANEMIA; SIDBA4; sideroblastic anemia 4
Parent terms: is a autosomal dominant disease; is a sideroblastic anemia
Evidence codes: IEA electronic annotation

Associated genes (1):
- Hsc70-5 (Heat shock protein 70 cognate 5): implicated via orthology, IEA based on HSPA9 (Hsa)
